Organism: Homo sapiens
Source: DISEASES (Jensen lab), knowledge channel; confidence from 1 to 5

Genes annotated directly: confidence 5, MedlinePlus (7):
DEPDC5, DCC, RAD51, NTN1, KCNA1, MAPT, CHRNA4

Genes annotated directly: confidence 4, UniProtKB-KW (37):
ACBD6 ACTB ANO3 AOPEP ATP5MC3 BCAP31 CIZ1 COL6A3 DRD5 EIF2AK2 FITM2 GNAL GSX2 HPCA KCNA4 KCNN2 KCTD17 KMT2B MECR MT-ND4 MT-ND6 NR4A2 NUP54 PLA2G6 SGCE
SHQ1 SLC18A2 SLC30A10 SLC39A14 TIMM8A TMEM151A TOR1A TSPOAP1 TUBB4A VPS11 VPS16 WARS2

Genes annotated directly: confidence 5, MedlinePlus | confidence 4, UniProtKB-KW (11):
ATP1A3, SPR, SLC2A1, PRRT2, TAF1, TH, THAP1, GCH1, SLC6A3, PNKD, PRKRA

Further genes annotated to more specific terms (161):
PIK3R5 MME SNCB ELOVL4 XRCC1 EIF4G1 SCARB2 PPP2R2B PRNP COQ7 PRKN TWNK APP FMR1 MT-TH PARK7 OCA2 MT-TS2 TTPA YWHAQ COQ8A ATXN1 COQ4 TMEM240 GIGYF2
ATP7B SDC1 THAP11 SNCA TMEM175 EFHC1 SLITRK1 ATN1 PDSS1 RAB32 SDC2 CLCF1 POLR3A MT-TP CCDC88C COQ8B SDC3 PANK2 YWHAZ SIL1 SNCAIP CSTB UCHL1 TPP1 CHCHD2
ABCB7 COQ9 PTPA VPS13A DNAJC19 ATM SCYL1 ATXN7 FXN ATXN2 TRPM7 ATXN3 TGM6 PRKCG AGRN HTT YWHAG APCS RAB39B MT-TS1 EPM2A VPS35 BEAN1 XK TMEM230
SYNE1 ASAH1 ATXN10 VPS13C TBP CLCN2 MT-TT CACNB4 PRPS1 TTBK2 DAB1 PINK1 VPS41 GPC1 MT-TK PNPLA6 ATP6AP2 FAT2 ITM2B PSAP COQ2 PDSS2 IFT140 ATP13A2 KCND3
APTX PNPT1 SERPINI1 CACNA1A NOP56 TRPC3 DNAJC6 POLG LRRK2 SETX GABRD EEF2 HSPG2 DNAJC13 PTRHD1 ZFHX3 AANAT SYNJ1 CACNA1G HTRA2 ATXN7-2 OPA3 PRICKLE1 NHLRC1 SNX14
ELOVL5 GRM1 KCNC3 UBE3A MAP1B SERPINA3 SCN2A FBXO7 PNKP ARX SLC1A3 CST3 ITPR1 YWHAE SACS CRLF1 GAMT CLU DCTN1 MT-TL1 GBA1 RNF216 COQ6 UQCRC1 APOE
POLR3B FGF14 GABRA1 SLC9A6 MT-TF PLD3 AFG3L2 STUB1 DAGLA PUM1 TDP2

Term: movement disease
A brain disease that is characterized by a clinical syndrome of either hyperkinetic movement or hyperkinetic movement unrelated to weakness or spasticity.
Identifier: DOID:480
Synonyms: Dyskinesia Syndrome; dyskinesia syndromes; Etat Marbre; Movement Disorder; Movement Disorders; Movement Disorder Syndrome
Parent terms: is a central nervous system disease; is a brain disease
Child terms with annotated genes: guanidinoacetate methyltransferase deficiency (1); Parkinsonism (55); congenital mirror movement disorder (3); choreatic disease (4); Angelman syndrome (3); tic disorder (1); pantothenate kinase-associated neurodegeneration (1); multiple system atrophy (3); dystonia (51); progressive supranuclear palsy (1); Wilson disease (2); Dyskinesias (168)
